caffeic acid
Homo sapiens, Harmonizome dataset CTD Gene-Chemical Interactions

A hydroxycinnamic acid that is cinnamic acid in which the phenyl ring is substituted by hydroxy groups at positions 3 and 4. It exists in cis and trans forms; the latter is the more common. (Chemical Entities of Biological Interest Ontology, CHEBI_36281)

Link: http://ctdbase.org/detail.go?type=chem&acc=C040048
Set type: chemical
Association: gene-chemical associations by manual literature curation
Measurement: association by literature curation

Genes (40):
ALOX15, ALOX5, APP, CASP3, CAT, CHAT, COMT, CTSB, CTSD, CXCL8, CYP2E1, G6PD, GLB1, GOT1, GPT, GSR, GSTM1, GSTM2, GSTP1, GUSB, H6PD, LDHA, LDHB, MGST1, MPO,
PGD, PTGS2, SNCA, SULT1A1, SULT1A2, SULT1A3, SULT1C2, TNF, TP53, TYR, UGT1A10, UGT1A3, UGT1A7, UGT1A8, XDH
